Organism: Homo sapiens
Source: Enrichr library CellMarker 2024
Set type: marker genes of a cell type
Resource: http://bio-bigdata.hrbmu.edu.cn/CellMarker/

Genes (9):
COL13A1, FLRT2, GYPC, ICAM1, ITGA8, LRP5, NELL2, PCDH17, PIEZO2

Set: Epithelial Cell Vein Human
